# somatic cell

Organism: Danio rerio
Source: Alliance of Genome Resources curated wild-type expression
Aspect: zebrafish anatomy

A cell of an organism that does not pass on its genetic material to the organism's offspring (i.e. a non-germ line cell).

Genes expressed here (2):
- wnt4 (wingless-type MMTV integration site family, member 4): (Larval:Days 7-13, RNA in situ) PMID:30446521
- zfyve26 (zinc finger, FYVE domain containing 26): (Adult, RT-PCR) PMID:24967841

Further genes annotated to more specific terms (11):
prf1.6 prf1.2 mmp14b prf1.5 cldn3c prf1.1 mmp2 mmp14a cdh17 dpt prf1.3

Identifier: ZFA:0009386
Parent terms: is a cell
Child terms with annotated genes: kidney cell (7); connective tissue cell (4)
